MP_INCREASED_DEPRESSION_RELATED_BEHAVIOR
Mus musculus, MSigDB 2026.2.Mm, Mammalian Phenotype Ontology

elevated responses to a stressful situation or stimulus, or decreased tendency to seek pleasurable stimuli

Exact source: MP:0014414

Members (77):
Vrk2, Slc17a5, Tafa5, Drd1, Nr4a2, Rrp8, Rln3, Dhrs4, Maged1, Pawr, Ppargc1a, Slc17a7, Cnr1, Gabrd, Slc18a2, Crtc1, Disc1, Il6, Bdnf, Cmya5, Elof1, Per3, Dctn1, Jup, Serpina6,
Ptprt, Gpr26, Pdlim5, Cpe, Clvs1, Gpr156, Ccdc141, Mag, Miga2, Sigmar1, Ttll7, Slc6a2, Parp8, Cd47, Hnf4g, Dgcr8, Slc6a4, Slitrk1, Tnnc1, Men1, Glo1, Kmt2d, Slc24a3, Gsk3b, Setd1a,
Csmd1, Iglon5, Dlk2, B3galt2, Trhr, Adad2, B3gnt2, Arid1b, Calhm2, Fam161a, St3gal4, Qrfp, Sirpa, Hivep2, Crhr2, Csf1r, Htr1a, Zfyve27, Adcy3, Tph2, Kmo, Oprd1, Cacna1c, Atp1a2, Tsc2,
Car1, Tnf
